NCI-H1975
Homo sapiens, Harmonizome dataset COSMIC Cell Line Gene Mutation Profiles

Set type: cell line
Association: gene-cell line associations by mutation of gene in cell line
Measurement: gene mutation by data aggregation

Genes (415):
ABCB11, ABCC8, ABCD4, ABLIM3, ACBD4, ACLY, ACTRT1, ADAM20, ADAM21, ADAM29, ADAMTS17, ADAMTSL2, ADGRA1, ADGRE3, ADGRF3, ADGRF5, AGBL5, AGO1, AKAP11, ALOX15B, ALPK2, ANK2, ANKS3, ANKS6, ANXA10,
APC, APOBEC3B, ARFGEF3, ARHGAP19, ARHGAP28, ARHGEF11, ARHGEF12, ARHGEF40, ARL2, AS3MT, ASIC4, ATF7IP, ATG2A, ATP2B2, ATP8B3, BAIAP3, BIRC6, BRINP2, BRWD1, BTD, BTNL8, C1QC, CACNA1D, CACNA1H, CADPS2,
CAPN6, CARMIL2, CASC3, CASQ2, CASR, CBLIF, CCDC121, CCDC50, CCDC80, CCN5, CD82, CDHR2, CELSR1, CEP350, CHAMP1, CHD5, CHIA, CLDN16, CLSTN2, CNKSR1, CNTN5, COL3A1, COL4A1, COL7A1, CORIN,
COX10, CPNE4, CR1, CR1L, CRACD, CRYBA4, CSF1R, CSPG4, CTNNA1, CTNND2, CTTN, CTU2, CUL9, CXCL9, CYLC2, DACH2, DBF4B, DCLK3, DCPS, DDX21, DEFB123, DICER1, DLX3, DNAH17, DNAH3,
DNAJC13, DNM3, DNMT3L, DPM1, DPY19L1, DTNBP1, DUOX2, EDEM2, EGFR, EIF3G, ELFN2, ENTPD7, EPCAM, EPHA1, ERV3-1, EVC, EYA1, FAM120B, FAM161B, FAT2, FAT3, FBN2, FBRS, FER1L5, FGD6,
FGF5, FHL2, FLG, FMN1, FMN2, FMO2, FMOD, FNDC1, FOLR3, FOXD4, GAD1, GALNT14, GALNT17, GAPVD1, GBA1, GBP6, GCKR, GCLC, GLI1, GLMN, GOLGA3, GOLGA6L2, GOLIM4, GP1BA, GPATCH1,
GPBAR1, GPC6, GPR148, GPRC5B, GSTM3, GUCY1A1, GUK1, H3C13, HDC, HERC2, HHLA1, HIRA, HLA-C, HNMT, HOXA7, HOXB9, HRH3, HRNR, HYDIN, IGF1R, IGF2BP3, IGSF1, IL33R, INPP5B, IPO13,
ITLN1, ITPR3, ITPRID1, JARID2, JCAD, KAT6B, KIAA0825, KIF12, KIF20A, KIF20B, KRT25, KRT6B, KRT6C, KRT80, KRTAP5-4, LAMC3, LCT, LENG9, LEO1, LONP2, LRAT, LRIT1, LRP1B, LRRC24, LRRC46,
MACF1, MAGEA9B, MAGEC1, MAP3K3, MAP3K6, MARK1, MBD5, MBD6, MC1R, MDGA2, MEGF6, MGRN1, MLLT10, MMP10, MPDZ, MRPS5, MUC16, MUC19, MUC21, MUC4, MYBL1, MYLK2, MYO3B, MYO7A, MYO7B,
NAALAD2, NACA, NBR1, NEDD1, NEK1, NELL2, NLRP5, NLRP7, NLRP8, NMNAT1, NOBOX, NPC1, NSD1, NTPCR, NTRK3, NYNRIN, OBP2A, OLFM1, OLFML1, OR10J1, OR10Q1, OR13G1, OR2AT4, OR2L3, OR2T33,
OR2T8, OR4C11, OR51L1, OR5D13, OR5D18, OR5D3, OSBP, PABPC1L, PAQR6, PCBP4, PCDH15, PCDHA2, PCDHA5, PCDHB6, PCDHGA11, PCNX1, PCYT1B, PDC, PDE5A, PDE6B, PDGFRA, PDHA2, PDILT, PDXDC1, PER2,
PF4V1, PFN4, PGK2, PHETA1, PIBF1, PIGV, PIGX, PIK3C2A, PIK3CA, PIKFYVE, PLA2G4E, PLA2G7, PLCB3, PLEKHS1, POLK, POLR2B, POLR2E, POU6F1, POU6F2, PPAT, PPL, PRDM6, PRKAA2, PRKDC, PRKN,
PROX2, PRPF4, PRRC2C, PRUNE2, PSMD1, PSMD7, PTPRE, PXDN, PYHIN1, QSOX2, RANGAP1, RAP1GDS1, RASSF9, RBM10, RBP3, REM2, RHOT2, RNASE13, RPS4X, RPUSD3, RUNX3, SACS, SAMD4A, SBF1, SCAI,
SCAND3, SCN3A, SCN7A, SEC24D, SERINC3, SERINC4, SGIP1, SGK1, SIKE1, SKA3, SLC14A2, SLC17A3, SLC22A15, SLC26A8, SLC30A9, SLC36A1, SLC39A12, SLC47A1, SLC60A1, SLC8B1, SLITRK3, SLK, SMG1, SMYD1, SORCS1,
SORCS3, SPDL1, SPOCK3, SSX7, STAT2, STEAP3, STK4, STN1, SYT9, TACR1, TANGO6, TBX22, TCAF1, TCP11L2, TECTB, TEX13A, TG, TGM7, THAP9, THSD4, TLN2, TMX3, TNFRSF25, TNNT1, TNS3,
TOGARAM1, TOP2B, TOP3A, TP53, TPSG1, TPX2, TRIM17, TRIM64C, TRPC1, TSC2, TTC21A, TTN, TUT7, UBASH3A, UBR1, UCN3, UGT3A1, UNC80, URB2, USP34, VOPP1, VPS13A, WDFY4, WDR17, WDR87,
WSCD2, WWC3, XAB2, XYLT1, YTHDC2, ZBTB48, ZC3H4, ZCWPW2, ZMYM1, ZNF33B, ZNF729, ZNF737, ZNF875, ZNF98, ZNF99
